Organism: Homo sapiens
Source: miEAA, miRTarBase mature

microRNAs (51):
hsa-miR-564, hsa-miR-2861, hsa-miR-4284, hsa-miR-4768-3p, hsa-miR-24-3p, hsa-miR-6840-3p, hsa-miR-6894-5p, hsa-miR-302f, hsa-miR-4433a-3p, hsa-miR-4435, hsa-miR-4294, hsa-miR-26a-1-3p, hsa-miR-335-5p, hsa-miR-2114-5p, hsa-miR-4649-3p, hsa-miR-20b-3p, hsa-miR-3929, hsa-miR-21-5p, hsa-miR-3179, hsa-miR-6746-5p, hsa-miR-624-3p, hsa-miR-1827, hsa-miR-3190-5p, hsa-miR-155-5p, hsa-miR-23a-3p,
hsa-miR-4722-5p, hsa-miR-23a-5p, hsa-miR-4269, hsa-miR-933, hsa-miR-7162-3p, hsa-miR-7977, hsa-miR-6771-5p, hsa-miR-4755-3p, hsa-miR-6893-5p, hsa-miR-940, hsa-miR-221-3p, hsa-miR-4673, hsa-miR-216a-5p, hsa-miR-7160-5p, hsa-miR-34a-5p, hsa-miR-6808-5p, hsa-miR-4645-5p, hsa-miR-5690, hsa-miR-5588-3p, hsa-miR-219b-3p, hsa-miR-665, hsa-miR-6715b-5p, hsa-miR-1228-3p, hsa-miR-3622a-5p, hsa-miR-4478,
hsa-miR-216b-5p

microRNA set: APAF1
